# Stem cell, Kidney, Renal cell carcinoma

Organism: Homo sapiens
Source: CellMarker 2.0
Tissue: Kidney
Condition: Renal cell carcinoma

Marker genes (3):
- VIM (vimentin): experiment (PMID 34099557)
- ICAM1 (intercellular adhesion molecule 1): experiment (PMID 34099557)
- VCAM1 (vascular cell adhesion molecule 1): experiment (PMID 34099557)

Cell Ontology: CL:0000034
Papers: Single-cell analyses of renal cell cancers reveal insights into tumor microenvironment, cell of origin, and therapy response. Proceedings of the National Academy of Sciences of the United States of America 2021 (PMID 34099557)
